Organism: Homo sapiens
Source: Enrichr library PFOCR Pathways 2023
Set type: genes read from a pathway figure of a published paper
Resource: https://pfocr.wikipathways.org/

Genes (11):
- TGFBR1 (transforming growth factor beta receptor 1)
- PLAT (plasminogen activator, tissue type)
- TRAF6 (TNF receptor associated factor 6)
- MMP2 (matrix metallopeptidase 2)
- TRF
- TF (transferrin)
- PLAU (plasminogen activator, urokinase)
- MMP9 (matrix metallopeptidase 9)
- MMP13 (matrix metallopeptidase 13)
- CCN2 (cellular communication network factor 2)
- TIMP1 (TIMP metallopeptidase inhibitor 1)

Set: PMC4426861 F1
Study: PMC4426861
